Kinase: TNK2 (tyrosine kinase non receptor 2)
Species: Homo sapiens
Database: KEA3, HIPPIE library
Content: binding partners from HIPPIE

Interacting proteins (92):
KAT8 BCAR1 NTRK2 NCK1 PDGFRB KCNA5 TNK2 NBR1 BIN1 ZBTB16 CDC42 CDC37 SRC PDK1 HSP90AA1 GRB2 CRKL ALK WWOX HECW1 GAK SOCS4 EP300 FYN ITFG2
PAK2 NEDD4L HSP90AB1 AXL PTPN12 MCF2 HAX1 TP73 SEZ6 CLTC SIAH2 EEA1 HSPA9 HNRNPL CLTA LCP2 NPHP1 CSPG4 RASGRF1 PTPRC AKT1 SQSTM1 MAGI3 EGFR MERTK
TRIM50 KAT5 NTRK3 NEK6 GALT HCK NCK2 HSH2D SYNJ1 FABP4 CSK LYN SNX9 PTPRJ YES1 AQP1 RASGEF1C FGFR1 SLC25A5 SIAH1 KDM3A SRSF5 WAS TP53 CTTN
LTK AMPH GTSE1 RPL18A NEDD4 SH2D1A AR ARSL VTI1B ISG15 BAG3 STAT1 CRK KRTAP10-3 WWP2 OCRL NTRK1
